Breast_Cecco09_24genes
Homo sapiens, GeneSigDB

Table 2. Genes common with main breast cancer genes signatures-24 genes common with wound healing signature (Chang et al)

Tissue: Breast
Study organism: Human
Platform: Custom cDNA Array
Source paper: PMID 19930681, Table2-21

Genes (23):
CDCA4 CKLF EIF4G1 EXOSC7 FABP3 FADS1 FANCG FARSB FAXDC2 FDPS H2AX H2AZ2 ID2 ID3 MEF2D NUTF2 PLA2R1 POR PRG2 PRIM2 SELENBP1 SFTPB WSB1
